Disease: Cerebral Infarction, Right Hemisphere
Species: Homo sapiens
Database: DisGeNET, all sources
UMLS: C0751011
Class: Disease or Syndrome

Score 0.3 or more (11):
ADH1B ALOX5AP F2 F5 HBA1 NOS3 NPY PLAT PLAU PRKCH VDR
